Compound: picrotoxin
Species: Rattus norvegicus
Database: DrugCentral

Targets (16):
- Gabrg2 (gamma-aminobutyric acid type A receptor subunit gamma 2): pIC50 5.88; ion channel
- Gabrb3 (gamma-aminobutyric acid type A receptor subunit beta 3): pIC50 5.88; ion channel
- Gabra3 (gamma-aminobutyric acid type A receptor subunit alpha 3): pIC50 5.88; ion channel
- Gabra5 (gamma-aminobutyric acid type A receptor subunit alpha 5): pIC50 5.88; ion channel
- Gabrg3 (gamma-aminobutyric acid type A receptor subunit gamma 3): pIC50 5.88; ion channel
- Gabra4 (gamma-aminobutyric acid type A receptor subunit alpha 4): pIC50 5.88; ion channel
- Gabre (gamma-aminobutyric acid type A receptor subunit epsilon): pIC50 5.88; ion channel
- Gabrb2 (gamma-aminobutyric acid type A receptor subunit beta 2): pIC50 5.88; ion channel
- Gabra6 (gamma-aminobutyric acid type A receptor subunit alpha6): pIC50 5.88; ion channel
- Gabrb1 (gamma-aminobutyric acid type A receptor subunit beta1): pIC50 5.88; ion channel
- Gabra2 (gamma-aminobutyric acid type A receptor subunit alpha 2): pIC50 5.88; ion channel
- Gabrp (gamma-aminobutyric acid type A receptor subunit pi): pIC50 5.88; ion channel
- Gabrq (gamma-aminobutyric acid type A receptor subunit theta): pIC50 5.88; ion channel
- Gabra1 (gamma-aminobutyric acid type A receptor subunit alpha 1): pIC50 5.88; ion channel
- Gabrg1 (gamma-aminobutyric acid type A receptor subunit gamma 1): pIC50 5.88; ion channel
- Gabrd (gamma-aminobutyric acid type A receptor subunit delta): pIC50 5.88; ion channel
